# phospholipase C-activating endothelin receptor signaling pathway

Organism: Rattus norvegicus
Source: Gene Ontology annotations
Aspect: biological process
Evidence codes: ISO sequence orthology; ISS sequence or structural similarity

A phospholipase C-activating receptor G protein-coupled receptor signaling pathway initiated by endothelin binding to its receptor on the surface of a target cell, and ending with the regulation of a downstream cellular process, e.g. transcription.

Genes annotated directly (1):
- Plcb4 (phospholipase C, beta 4): involved in, ISS; ISO

Identifier: GO:0160135
Parent terms: is a phospholipase C-activating G protein-coupled receptor signaling pathway; is a endothelin receptor signaling pathway
